GO term: secondary active sulfate transmembrane transporter activity
Species: Candida dubliniensis CD36
Database: Gene Ontology annotations
Description: Enables the secondary active transfer of sulfate from one side of a membrane to the other. Secondary active transport is the transfer of a solute across a membrane, up its concentration gradient. The transporter binds the solute and undergoes a series of conformational changes. Transport works equally well in either direction and is driven by a chemiosmotic source of energy. Secondary active transporters include symporters and antiporters.
Identifier: GO:0008271
Synonyms: secondary active sulphate transmembrane transporter activity; sulphate porter activity
Parent terms: is a sulfate transmembrane transporter activity; is a secondary active transmembrane transporter activity
Aspect: molecular function
Evidence codes: IEA electronic annotation

Genes annotated directly (1):
- SUL2 (sulfate permease): enables, IEA
